Organism: Homo sapiens
Source: ChEA3 tissue library, urinary
Content: genes co-expressed with the factor in samples of this tissue

Co-expressed genes (300):
ZNF646, TBPL2, RP3-337H4.6, RRP12, POLRMTP1, DHX37, ZFP64, URB2, ZNF574, CCNF, CELSR3, APC2, CCDC142, DHX34, RP11-424C20.2, KIF4B, MTG2, MOCS3, TONSL, NOC2L, ZNF530, POMK, ZNF142, AC003006.7, RP11-261C10.7,
CEP250, POLR1G, SMG9, NKX2-4, GTPBP3, EMC1, ZNF584, PIP5KL1, DPF1, WDR62, SUV39H1, FOXK1, CENPL, TUBBP1, NUMBL, SLX4, MNX1, HASPIN, ADAM29, ZNF687, GAPDHP1, UBIAD1, LRRC8E, TIMM50, NLE1,
KRT19P1, ISL2, LRFN3, TMEM105, GBX2, RP3-347M6.2, TWNK, HSPA8P8, GNG13, AC129492.1, RP11-528A10.1, ZNF703, RSPH6A, HMGB2P1, RPL32P31, JPH1, RBM15, CICP20, NUDT19, ACTBP8, AJM1, P2RY11, GMPPB, SOCS7, NTF6A,
ZNF324, SMIM45, RP11-395C17.1, ALG14, PRRT3, PPP1R26P1, MYO19, RPL7AP11, NOCT, NOXO1, THOC5, TP53TG5, PPRC1, RP11-125H8.1, GAPDHP2, SLC25A19, FEM1AP2, ZNF282, RPS2P6, MED26, TIGD5, PKD1P6, EEF1A1P8, RPL4P5, ZNF543,
CCDC85C, POLR1A, PARP1P1, MAPK8IP2, MYBBP1A, ADNP2, UBOX5, EIF4A1P7, ZBTB3, ASB6, ZNF707, FOXO3B, ZNF341, UCK2, ALKBH6, SRGAP2D, FBXO41, ZNF598, RP11-261C10.8, RP11-1378G18.1, INSM1, GGN, CASTOR2, RP11-90H3.1, UBE2SP2,
ABL2, ANKRD27, MED15P9, RP11-561B11.1, EEF1A1P30, FKBP4P6, GCN1, ZNF749, LMTK2, FLAD1, TNRC18P3, FBXL18, ZC3H4, TCAF1P1, RNASE10, ESPL1, PBX2P1, BRI3BP, TAF5L, CTD-3138B18.4, SLC25A1P3, SEH1L, NTN3, KLHL11, RPS2P45,
EEF1A1P2, LRRC37A9P, NBPF17P, FSCN1P1, PTCD1, NACC1, LSM11, PRRC2A, BARHL1, LA16C-431H6.6, WBP1LP6, HERC2P10, VGF, E2F2, PKNOX2, RP11-627K11.1, CDKN2A, C19orf47, PRR7, SLC7A1, TMEM201, HRK, NPM1P14, BEND3, ZNF536,
SBF1, CAPN15, CTU1, RP11-680G24.4, NXT1P1, POLR3A, MBD3, AC002069.5, PHB1P11, LRFN1, GRWD1, SAPCD2, RPL27AP5, IRAK1, AARS2, CAD, DPP9, XRCC6P2, RBM20, XRCC3, NF1P5, NOM1, OTX1, PRELID3BP6, CARS1,
GTSE1, POM121L4P, MS4A4E, EEF1GP5, RAB39A, CACNA1A, RP11-710M11.1, GJD2, BSN, ATP8B3, TUBB8P4, FOXB1, CTB-33G10.1, MAP1S, PPARGC1B, DLK2, PDCD6IPP2, RP11-1H8.4, RNPS1P1, CTD-2571E19.3, GNL3L, ADIPOR1P2, L3MBTL2, ICAM5, KMT2B,
E2F1, ZNF169, ZBED4, ZNF786, GBP1P1, SNX18P7, ATP1A3, ESRRAP1, RPSAP4, RPL9P18, TAS1R3, TBL3, SLC2A3P1, HSP90AA2P, RP11-274J2.1, EPHA8, MKRN4P, PHB1P3, RRP7A, SIX4, RP5-1107A17.2, METTL2A, SCAF1, QPCTL, RPS26P28,
HNRNPLP2, CTD-2375G15.1, FOXI3, FUT1, WRAP73, RPS2P48, UNKL, HSP90AA4P, HNRNPCP6, MANEAL, TRIM11, GNB1L, PLK1, RPS7P1, GCC1, RP11-227D13.2, RPSAP46, FAM90A14, SLC35G2, ZSCAN22, EDC4, POLD1, PFAS, SKOR1, NPTX1,
ZBTB39, MIEF1, AC037459.4, ACTMAP, INCENP, ATP13A2, GATAD2A, RP11-473P24.2, RPTOR, AC093698.1, GJC1, VARS1, TRAF3, FRMPD3, FMN2, CTD-2547L16.3, RRP8, ZNF668, PRR11, GEMIN4, AP000354.2, FOXG1, RPL7P54, GPATCH1, AC009299.5

Transcription factor: ZNF526 (zinc finger protein 526)
